Organism: Homo sapiens
Source: Harmonizome dataset CTD Gene-Chemical Interactions
Set type: chemical
Association: gene-chemical associations by manual literature curation
Measurement: association by literature curation

Genes (12):
- LHB (luteinizing hormone subunit beta)
- STS (steroid sulfatase)
- NFKB1 (nuclear factor kappa B subunit 1)
- HSD11B2 (hydroxysteroid 11-beta dehydrogenase 2)
- ABCB11 (ATP binding cassette subfamily B member 11)
- FSHB (follicle stimulating hormone subunit beta)
- SERPING1 (serpin family G member 1)
- AR (androgen receptor)
- TNF (tumor necrosis factor)
- C3 (complement C3)
- CFB (complement factor B)
- CXCL8 (C-X-C motif chemokine ligand 8)

Set: Danazol
A 17beta-hydroxy steroid that has formula C22H27NO2. (Chemical Entities of Biological Interest Ontology, CHEBI_4315)
Link: http://ctdbase.org/detail.go?type=chem&acc=D003613
